Salcedo Syndrome
Homo sapiens, Rat Genome Database disease ontology annotations

Identifier: DOID:9006677
Synonyms: focal segmental glomerulosclerosis 10; FSGS10; glomerular basement membrane disease, nail-patella syndrome type; nail patella like renal disease
Parent terms: is a focal segmental glomerulosclerosis; is a nail-patella syndrome
Evidence codes: IAGP association of genotype and phenotype

Genes annotated directly (1):
- LMX1B (LIM homeobox transcription factor 1 beta): IAGP from ClinVar; IAGP from OMIM; IAGP from ClinVar PMID:15498463; 2 more
